# Viral warts & HPV

Organism: Homo sapiens
Source: Enrichr library PheWeb 2019
Set type: genes mapped to variants associated with a trait
Resource: http://pheweb.sph.umich.edu/

Genes (20):
- ACTR3B (actin related protein 3B)
- APCDD1L (APC down-regulated 1 like)
- GMEB2 (glucocorticoid modulatory element binding protein 2)
- LCORL (ligand dependent nuclear receptor corepressor like)
- MTUS2 (microtubule associated scaffold protein 2)
- ALDH1A3 (aldehyde dehydrogenase 1 family member A3)
- RTL1 (retrotransposon Gag like 1)
- RNF144A (ring finger protein 144A)
- PDGFRA (platelet derived growth factor receptor alpha)
- LINC02911 (long independently transcribed non-coding RNA 2911)
- MT1H (metallothionein 1H)
- HLA-DRB1 (major histocompatibility complex, class II, DR beta 1)
- EFNA5 (ephrin A5)
- SHANK2 (SH3 and multiple ankyrin repeat domains 2)
- TMPRSS15 (transmembrane serine protease 15)
- PDE7B (phosphodiesterase 7B)
- TAFA1 (TAFA chemokine like family member 1)
- SLIT2 (slit guidance ligand 2)
- STK35 (serine/threonine kinase 35)
- PEX2 (peroxisomal biogenesis factor 2)
